Organism: Homo sapiens
Source: ChEA3 tissue library, innate immunity
Content: genes co-expressed with the factor in samples of this tissue

Co-expressed genes (300):
BOLA1, SUPT4H1, MYL12A, SLC35A1, PHEX, TATDN3, SPCS1, PLAC8, MYCBP, ALKBH3, ICAM2, MMADHC, CCR2, RPS27, ARHGEF19, ACP1, RPS3A, ZNF852, LIPT2, NACA, RPS13, MRPL13, ZNF256, MIF4GD, POLR1H,
SYS1, DSN1, PSME1, MNAT1, SNAPIN, MRPL16, UFC1, POLR2G, TMEM179B, H3P6, OGFOD2, ESD, KICS2, ATP5F1C, GAPT, HERPUD1, RPL31, WASHC3, ZNF671, EAF2, RPL39, VPS25, ZNF511, SF3A3P2, SIT1,
RNF5, KLK1, TMEM39B, GYG1, MYL12B, UBL7, IGLC2, CCNDBP1, HIGD1A, RPS23, PARP16, CREB3L4, RITA1, CLEC4C, DNAJC19, TTI2, PDCD6, HVCN1, ISCA2, RPS5, ADSL, PIP5K1B, WRAP53, HMBS, SELL,
TRIM34, GTF3A, MRPS18A, PAFAH2, CASP9, EXOSC1, HMHB1, TMEM216, HACL1, MED30, PRKAG1, RNF7, ELP5, PEF1, SNRNP40, MRPL48, SIVA1, MPG, ELP6, PSMB1, JCHAIN, H4C3, HAUS1, FIBP, CDK5RAP1,
NDUFA12, MRPL39, TMEM109, ICAM3, SRI, HAX1, MRPL58, MRPS18C, RPS27A, EAPP, SMIM26, RP11-359H3.1, EXOSC5, POP5, B9D2, MSRB1, HDDC3, MCM5, IGLV1-44, ZNF180, MAP2K6, DUS2, TSTD1, TFB1M, TRPT1,
ABT1, MRPL34, MFF, UGCG, PSMB10, THYN1, PEX2, NHEJ1, CH17-60O17.5, BTK, CYB561D2, MPV17, MED20, TOMM22, RPL10A, CDADC1, ERLN, HMGN4, PRIMPOL, IGBP1, FAABTP, SKIC8, ARHGAP15, BLNK, RPA3,
SNRPG, COPS5, ABITRAM, CTD-2547E10.6, RTRAF, LSM10, PPIAP22, SARS2, OCIAD2, PSMA1, TTC12, RPL30, ZNF573, DDX28, NOL12, VRK3, ATP5MC1, MRPL40, ATP23, TMEM230, C16orf54, OFD1, THOC3, STK17B, COX5A,
RP11-392O18.2, DGUOK, IDH3A, TNFRSF17, MYNN, AC018634.9, FAU, POLB, TMCO6, RNF41, CH17-270A2.2, AIP, PIGM, IFITM2, TBC1D10C, ACOT8, CYP2J2, APEH, SYCP2L, TRBV7-2, MRPL9, IGHV4-61, SNRPD2, RPS12, SIRT5,
DPRXP1, RBIS, KLHL18, ANAPC16, RP11-449H3.3, EEFSEC, EIF2B1, ZNF581, IMP3, FLAD1, ABCB7, ZDHHC13, CORO1A, DERA, AC006539.2, MYCL, RP11-48B14.1, POLR1E, PARK7, COMMD8, TRAV38-2DV8, ZNF879, TBCCD1, BTLA, BLOC1S5,
IGKV1-5, SSBP1, RACK1, PHF5A, SAMM50, HINT1, UCHL3, NHP2, OTUB1, RPA2, MAT2B, CZIB, TMLHE, GPR15, PIBF1, CD2AP, AP5M1, THTPA, C15orf61, RP11-423H2.1, FAM114A2, IFT25, ZG16B, TMEM69, CTD-2562G15.2,
VDAC3, ASTE1, FAM217B, JAGN1, CYP2T1P, ZNF80, AAMP, PFDN1, COX6A1, RPL17, MRPL55, TRMT1L, PSMB8, STAMBPL1, COX15, KGD4, NAALADL1, TMEM42, INPP5K, SCFD1, RPS18, FMC1, OSTC, PTRHD1, BTN3A3,
EEF1A1P6, PSMB9, AKR7A2, PDCD2, RPL7, PRIM2, PSMB6, DHRS7, RABGAP1L, WDR55, PSMD9, COX7A2, MRPS7, RGS19, SDHB, SLC9C2, IGLV1-40, HENMT1, STOML2, MRPS12, MRPL36, SUCLG1, TRAPPC4, SEC13, CHCHD2

Transcription factor: ZSCAN16 (zinc finger and SCAN domain containing 16)
